Organism: Mus musculus
Source: Mouse Genome Informatics, Mammalian Phenotype annotations of single-gene genotypes

Genes whose perturbation gives this phenotype (2):
- Nfatc1 (nuclear factor of activated T cells, cytoplasmic, calcineurin dependent 1): Nfatc1<tm1Mak>/Nfatc1<tm1Mak> PMID:9515963
- Igf2r (insulin-like growth factor 2 receptor): Igf2r<tm1Stw>/Igf2r<+> PMID:8001817

Phenotype: abnormal tricuspid valve development
anomaly in the progression of the tricuspid valve over time, from its formation to the mature structure
Identifier: MP:0031552
Synonyms: abnormal right atrioventricular valve development; abnormal right AV valve development
Parent terms: is a abnormal tricuspid valve morphology; is a abnormal atrioventricular valve development
